GO term: AGC codon-amino acid adaptor activity
Species: Candida albicans SC5314
Database: Gene Ontology annotations
Description: A triplet codon-amino acid adaptor activity that recognizes an AGC codon.
Identifier: GO:0033446
Parent terms: is a triplet codon-amino acid adaptor activity
Aspect: molecular function
Evidence codes: ISM sequence model; ISS sequence or structural similarity

Genes annotated directly (3):
- tS(GCU)2 (tRNA-Ser): enables, ISM PMID:9023104
- tS(GCU)1 (tRNA-Ser): enables, ISM PMID:9023104
- tS(GCU)3mt: enables, ISM PMID:9023104; ISS PMID:15449175
